# Absence of subcutaneous fat

Organism: Homo sapiens
Source: Human Phenotype Ontology gene annotations

Lack of subcutaneous adipose tissue.

Genes with this phenotype in their diseases (19):
- FBN1 (fibrillin 1): progeroid and marfanoid aspect-lipodystrophy syndrome (OMIM:616914, 1/1)
- MPLKIP (M-phase specific PLK1 interacting protein): Trichothiodystrophy (ORPHA:33364, occasional)
- LMNA (lamin A/C): Hutchinson-Gilford progeria syndrome (ORPHA:740, very frequent); Hutchinson-Gilford progeria syndrome (OMIM:176670)
- ERCC4 (ERCC excision repair 4, endonuclease catalytic subunit): XFE progeroid syndrome (OMIM:610965, 1/1)
- GTF2H5 (general transcription factor IIH subunit 5): Trichothiodystrophy (ORPHA:33364, occasional)
- ZMPSTE24 (zinc metallopeptidase STE24): Hutchinson-Gilford progeria syndrome (ORPHA:740, very frequent)
- ERCC3 (ERCC excision repair 3, TFIIH core complex helicase subunit): Trichothiodystrophy (ORPHA:33364, occasional)
- KCNJ6 (potassium inwardly rectifying channel subfamily J member 6): Keppen-Lubinsky syndrome (OMIM:614098, 1/3)
- TARS1 (threonyl-tRNA synthetase 1): Trichothiodystrophy (ORPHA:33364, occasional)
- PRIM1 (DNA primase subunit 1): primordial dwarfism-immunodeficiency-lipodystrophy syndrome (OMIM:620005, 5/5)
- CAV1 (caveolin 1): partial lipodystrophy, congenital cataracts, and neurodegeneration syndrome (OMIM:606721)
- CARS1 (cysteinyl-tRNA synthetase 1): Trichothiodystrophy (ORPHA:33364, occasional)
- GTF2E2 (general transcription factor IIE subunit 2): Trichothiodystrophy (ORPHA:33364, occasional)
- POLR3A (RNA polymerase III subunit A): Wiedemann-Rautenstrauch syndrome (OMIM:264090)
- RNF113A (ring finger protein 113A): Trichothiodystrophy (ORPHA:33364, occasional)
- PIK3R1 (phosphoinositide-3-kinase regulatory subunit 1): SHORT syndrome (OMIM:269880, 8/8)
- ERCC2 (ERCC excision repair 2, TFIIH core complex helicase subunit): trichothiodystrophy 1, photosensitive (OMIM:601675); Trichothiodystrophy (ORPHA:33364, occasional)
- AARS1 (alanyl-tRNA synthetase 1): Trichothiodystrophy (ORPHA:33364, occasional)
- DBR1 (debranching RNA lariats 1): Trichothiodystrophy (ORPHA:33364, occasional)

Identifier: HP:0007485
Synonyms: Absent fat below the skin; General absence of subcutaneous fat; Lack of fatty tissue below the skin
Parent terms: is a Adipose tissue loss
